GO term: phosphopantothenoylcysteine decarboxylase complex
Species: Homo sapiens
Database: Gene Ontology annotations
Description: A protein complex that catalyzes decarboxylation of 4'-phosphopantothenoylcysteine to yield 4'-phosphopantetheine; this is the third step in the biosynthesis of Coenzyme A. The complex is homotrimeric in many eukaryotes, but is a heterotrimer in Saccharomyces.
Identifier: GO:0071513
Parent terms: is a catalytic complex; part of cytoplasm
Aspect: cellular component
Evidence codes: IBA biological aspect of ancestor; IPI physical interaction

Genes annotated directly (1):
- PPCDC (phosphopantothenoylcysteine decarboxylase): part of, IPI PMID:14501115; IBA
